Organism: Homo sapiens
Source: Enrichr library Rummagene signatures
Set type: gene sets mined from supplementary tables of open-access papers
Resource: https://rummagene.com/

Labelled up (31):
AEBP1 APOBEC1 CCND2 CDKN2A COL8A1 CP CPNE8 EPDR1 FAH FBLN2 GYPC HSPG2 HTRA1 ID3 ID4 IGF2BP2 INSL3 LBP LEMD1 LOXL1 LRRC8A LTBP4 NOX4 NT5E PADI1
PCDH9 PRKG2 RFLNA STRA6 TGM2 TNIK

Gene list: PMC4264052-mmc3.xls-UP In organoids-Unnamed 8
Study: PMC4264052
